HGK
Homo sapiens, Harmonizome dataset Kinase Library Serine Threonine Kinome Atlas

mitogen-activated protein kinase kinase kinase kinase 4. The protein encoded by this gene is a member of the serine/threonine protein kinase family. This kinase has been shown to specifically activate MAPK8/JNK. The activation of MAPK8 by this kinase is found to be inhibited by the dominant-negative mutants of MAP3K7/TAK1, MAP2K4/MKK4, and MAP2K7/MKK7, which suggests that this kinase may function through the MAP3K7-MAP2K4-MAP2K7 kinase cascade, and mediate the TNF-alpha signaling pathway. Alternatively spliced transcript variants encoding different isoforms have been identified. [provided by RefSeq, Jul 2008] (NCBI Entrez Gene Database, 9448)

Set type: kinase
Association: substrate-kinase associations from high-thorughput phosphoproteomics data
Measurement: protein phosphorylation by PSPA

Genes (100):
- ALYREF (Aly/REF export factor)
- CCDC88A (coiled-coil and HOOK domain protein 88A)
- EGFR (epidermal growth factor receptor)
- FNBP1 (formin binding protein 1)
- BCAR3 (BCAR3 adaptor protein, NSP family member)
- KHDRBS1 (KH RNA binding domain containing, signal transduction associated 1)
- ERBB2 (erb-b2 receptor tyrosine kinase 2)
- SHC1 (SHC adaptor protein 1)
- MICAL1 (microtubule associated monooxygenase, calponin and LIM domain containing 1)
- FCGR2A (Fc gamma receptor IIa)
- MSX2 (msh homeobox 2)
- KIAA1671 (KIAA1671)
- TNNI3 (troponin I3, cardiac type)
- PKP1 (plakophilin 1)
- CCDC85C (coiled-coil domain containing 85C)
- KSR1 (kinase suppressor of ras 1)
- LRCH1 (leucine rich repeats and calponin homology domain containing 1)
- LRCH2 (leucine rich repeats and calponin homology domain containing 2)
- REPS1 (RALBP1 associated Eps domain containing 1)
- VDR (vitamin D receptor)
- NF2 (NF2, moesin-ezrin-radixin like (MERLIN) tumor suppressor)
- UTP15 (UTP15 small subunit processome component)
- MTSS2 (MTSS I-BAR domain containing 2)
- PKP3 (plakophilin 3)
- PRKCD (protein kinase C delta)
- SYK (spleen associated tyrosine kinase)
- MYH2 (myosin heavy chain 2)
- MYH1 (myosin heavy chain 1)
- DIP2A (DIP2 acetate--CoA ligase A)
- DIP2B (DIP2 acetate--CoA ligase B (putative))
- DIP2C (DIP2 acetate--CoA ligase C (putative))
- CAPN1 (calpain 1)
- PARVB (parvin beta)
- PARVA (parvin alpha)
- ARVCF (ARVCF delta catenin family member)
- PI4KA (phosphatidylinositol 4-kinase alpha)
- FRMD4B (FERM domain containing 4B)
- ZNF687 (zinc finger protein 687)
- PACSIN2 (protein kinase C and casein kinase substrate in neurons 2)
- ILK (integrin linked kinase)
- PLEKHA5 (pleckstrin homology domain containing A5)
- MYH13 (myosin heavy chain 13)
- NHSL1 (NHS like 1)
- STK26 (serine/threonine kinase 26)
- MTSS1 (MTSS I-BAR domain containing 1)
- SOCS6 (suppressor of cytokine signaling 6)
- CASKIN2 (CASK interacting protein 2)
- ARHGAP17 (Rho GTPase activating protein 17)
- MSH6 (mutS homolog 6)
- GIPC1 (GIPC PDZ domain containing family member 1)
- GSDME (gasdermin E)
- DSP (desmoplakin)
- AFAP1L1 (actin filament associated protein 1 like 1)
- BAIAP2L1 (BAR/IMD domain containing adaptor protein 2 like 1)
- RPL4 (ribosomal protein L4)
- EVA1B (eva-1 homolog B)
- STK10 (serine/threonine kinase 10)
- MAP3K11 (mitogen-activated protein kinase kinase kinase 11)
- PNP (purine nucleoside phosphorylase)
- TAMALIN (trafficking regulator and scaffold protein tamalin)
- LMNA (lamin A/C)
- PHLPP1 (PH domain and leucine rich repeat protein phosphatase 1)
- INF2 (inverted formin 2)
- RICTOR (RPTOR independent companion of MTOR complex 2)
- ADAM10 (ADAM metallopeptidase domain 10)
- PPP1R13L (protein phosphatase 1 regulatory subunit 13 like)
- ABI2 (abl interactor 2)
- ABI1 (abl interactor 1)
- RASA1 (RAS p21 protein activator 1)
- SLK (STE20 like kinase)
- CYTH2 (cytohesin 2)
- SCN1A (sodium voltage-gated channel alpha subunit 1)
- DOCK7 (dedicator of cytokinesis 7)
- ITGB4 (integrin subunit beta 4)
- NHERF1 (NHERF family PDZ scaffold protein 1)
- PRR5L (proline rich 5 like)
- MAP4K2 (mitogen-activated protein kinase kinase kinase kinase 2)
- GIT2 (GIT ArfGAP 2)
- PFKFB2 (6-phosphofructo-2-kinase/fructose-2,6-biphosphatase 2)
- DGKG (diacylglycerol kinase gamma)
- FTSJ1 (FtsJ RNA 2'-O-methyltransferase 1)
- MYL9 (myosin light chain 9)
- RAPH1 (Ras association (RalGDS/AF-6) and pleckstrin homology domains 1)
- WWC3 (WWC family member 3)
- PYM1 (PYM1 exon junction complex associated factor)
- STK4 (serine/threonine kinase 4)
- MAP4K3 (mitogen-activated protein kinase kinase kinase kinase 3)
- MAP4K1 (mitogen-activated protein kinase kinase kinase kinase 1)
- KIF14 (kinesin family member 14)
- PPFIBP1 (PPFIB scaffold protein 1)
- JUP (junction plakoglobin)
- CTNND1 (catenin delta 1)
- PUM1 (pumilio RNA binding family member 1)
- LIMK2 (LIM domain kinase 2)
- CGN (cingulin)
- CASR (calcium sensing receptor)
- TTF1 (transcription termination factor 1)
- BRAF (B-Raf proto-oncogene, serine/threonine kinase)
- TNS2 (tensin 2)
- TRPV6 (transient receptor potential cation channel subfamily V member 6)
